# caveola

Organism: Drosophila melanogaster
Source: Gene Ontology annotations
Aspect: cellular component
Evidence codes: IBA biological aspect of ancestor; IEA electronic annotation

A membrane raft that forms small pit, depression, or invagination that communicates with the outside of a cell and extends inward, indenting the cytoplasm and the cell membrane. Examples include flask-shaped invaginations of the plasma membrane in adipocytes associated with caveolin proteins, and minute pits or incuppings of the cell membrane formed during pinocytosis. Caveolae may be pinched off to form free vesicles within the cytoplasm.

Genes annotated directly (3):
- emp (epithelial membrane protein): located in, IEA
- Flo1 (Flotillin 1): located in, IEA
- nSMase (neutral sphingomyelinase): is active in, IBA

Further genes annotated to more specific terms (1):
Flo2

Identifier: GO:0005901
Synonyms: caveolae
Parent terms: is a plasma membrane raft
Child terms with annotated genes: flotillin complex (2)
